# antennal intermediate sensillum ai2

Organism: Drosophila melanogaster
Source: Alliance of Genome Resources curated wild-type expression

Olfactory intermediate sensillum of antennal segment 3 that is innervated by olfactory receptor neuron Or83c and olfactory receptor neuron Or23a (Grabe et al., 2016). There are more of these sensilla in males than females (Grabe et al, 2016).

Genes expressed here (4):
- Or83c (Odorant receptor 83c): (adult stage, in situ reporter) PMID:16139208; (adult stage, in situ reporter)
- Obp83b (Odorant-binding protein 83b): (adult stage, immunohistochemistry) PMID:11754509
- Obp83a (Odorant-binding protein 83a): (adult stage, immunohistochemistry) PMID:11754509
- Or23a (Odorant receptor 23a): (adult stage, in situ reporter) PMID:17220884

Identifier: FBbt:00067032
Synonyms: antennal intermediate sensillum I2; antennal trichoid sensillum at2; I-2 sensillum
Parent terms: is a intermediate sensillum of antennal segment 3
